Organism: Rattus norvegicus
Source: miEAA, miRWalk GO mature

microRNAs (4):
- rno-miR-34a-5p
- rno-miR-290
- rno-miR-26b-5p
- rno-miR-543-5p

microRNA set: GO0030818 negative regulation of camp biosynthetic process
